# RP11-805I24.1

Organism: Homo sapiens
Source: miEAA, NPInter precursor

microRNAs (11):
hsa-mir-1248, hsa-mir-1260a, hsa-mir-1260b, hsa-mir-194-2, hsa-mir-3176, hsa-mir-4270, hsa-mir-4641, hsa-mir-4651, hsa-mir-4669, hsa-mir-484, hsa-mir-658
